Organism: Homo sapiens
Source: Gene Ontology annotations
Aspect: molecular function
Evidence codes: IBA biological aspect of ancestor; IDA direct assay; IEA electronic annotation; ISS sequence or structural similarity; TAS traceable author statement

Genes annotated directly (5):
- CHRM1 (cholinergic receptor muscarinic 1): enables, TAS PMID:9614217; IEA; IBA
- CHRM2 (cholinergic receptor muscarinic 2): enables, IDA PMID:24256733; IDA (has input GNAO1; part of adenylate cyclase-inhibiting G protein-coupled acetylcholine receptor signaling pathway) PMID:36690613; TAS PMID:9603968; IEA; 1 more
- CHRM3 (cholinergic receptor muscarinic 3): enables, TAS PMID:9547368; IEA; ISS; IBA
- CHRM4 (cholinergic receptor muscarinic 4): enables, TAS PMID:9603968; IEA; IBA
- CHRM5 (cholinergic receptor muscarinic 5): enables, TAS PMID:3272174; IEA; IBA

GO term: G protein-coupled acetylcholine receptor activity
Combining with acetylcholine and transmitting the signal across the membrane by activating an associated G-protein; promotes the exchange of GDP for GTP on the alpha subunit of a heterotrimeric G-protein complex.
Identifier: GO:0016907
Synonyms: acetylcholine receptor activity, G-protein coupled; G protein coupled acetylcholine receptor activity; G-protein coupled acetylcholine receptor activity; metabotropic acetylcholine receptor activity; muscarinic acetylcholine receptor activity
Parent terms: is a G protein-coupled amine receptor activity; is a acetylcholine receptor activity; is a G protein-coupled neurotransmitter receptor activity
